# PMC9528698-NIHMS1835045-supplement-Supp Table 34 7.xlsx-TTN control-Gene TTN

Organism: Homo sapiens
Source: Enrichr library Rummagene kinases
Set type: gene sets mined from supplementary tables of open-access papers
Resource: https://rummagene.com/

Genes (324):
ST3GAL4, IQGAP2, HBA1, FAM78A, AGO2, MGAT5, NCKIPSD, BAIAP2, EEPD1, AFAP1L1, SMTN, ARHGEF7, PLEKHG2, KLF9, NOVA2, GPCPD1, GPHRA, DOCK9, TNNI3, PER1, ATXN3, PDE4B, KLF12, TPO, LDLRAD4,
BCL2, SHROOM2, CCNH, IFFO2, AP3S1, ANKS1A, ZDHHC14, NPPB, COL25A1, DOCK5, VAV2, EML4, TSC22D3, RASIP1, SASH1, RNF115, IBA57, IQSEC1, CREB5, SMCHD1, CHST3, CBL, SH3PXD2A, SERP2, RBMS2,
CAMKK1, SCLT1, CDC42SE1, CHST15, ZNF518A, WDR47, EPB41L2, IGSF9B, ATXN7L1, PER2, FMNL2, FNDC3B, NOTCH4, TYMP, PINK1, SLC25A28, RASSF2, ZNF251, HBA2, TIPARP, SMAD3, RINL, PRKCE, XAF1, MBOAT2,
PDE8A, LRRN2, ESYT2, PLVAP, ZNF471, OTUD7A, MEF2D, PRKAB1, PKIG, DCUN1D2, CNOT12, FYN, MYL2, GABBR1, SNX24, HPCAL1, ATP9A, GRAMD4, PLXDC2, JARID2, SOS2, FAM193A, PTPRM, ACSL3, ARRDC2,
TBC1D19, EHBP1, GRAMD2B, PRSS23, WIPI1, TACC1, ADIPOR2, SEPTIN9, TBC1D10A, PRKY, JMY, ABO, ELMO1, RREB1, ASIP, LOXHD1, ARAP3, SIN3B, NCK2, RASSF1, CYRIA, SLC22A23, MB, MMP28, CTDSPL,
RAB10, DSCAML1, KCNN3, CLEC1A, SRGAP2, RASL10A, CORO2B, PPP1CB, CAMTA1, JDP2, CERK, ITGA5, SH3RF1, CEP120, PSD3, SNRK, RYBP, NUP160, LAMB1, MED13L, HERPUD2, PIP5K1C, NPPA, PDZD2, INTS3,
LMBR1, ACOX3, CTSH, NEURL1B, SPRED2, BLTP1, TNS1, DENND3, PLEKHG1, YPEL1, LSS, GALNT18, CDC42EP4, PKD2, HIVEP2, DLG5, PXN, DSCC1, FGFR1, CLMN, UNC5B, ANKRD11, SNED1, NHSL3, FRMD8,
B4GALT1, ZNF407, ITGA9, INSR, PRELID2, PRDM11, CKB, RNF4, REPS2, TTYH2, DENND2A, RIN3, GNA13, SUSD6, SPAG9, SSBP3, FMNL3, EBF4, DOC2B, ZFYVE28, ABLIM3, TTC39C, KCNB1, SIRT5, PARVB,
LDLR, DOCK6, TSPAN9, ADAMTS15, CRACR2B, CDC42BPB, PPP1R16B, KIAA0825, MAP4, SH3TC1, LRRC8A, MAN2A1, MTHFR, TCF7L1, PABIR3, SLC4A7, TAMALIN, AHCTF1, ETV5, ERGIC1, CCDC60, IRAK3, TMOD1, MICAL2, CDK14,
RNF130, DOCK1, SNTG2, AVIL, MECOM, WNK1, CDH23, TPM1, GNA12, FLVCR2, SH3RF3, RPRD2, MGLL, ZC3H13, SH3BGRL2, ZNF189, GRB10, PACSIN2, BACH2, HS6ST1, SPSB1, KSR1, ERN1, FZD4, MYO1B,
PRKAR2A, SREBF2, SMARCA2, ATP7B, GFOD1, ATAD2, DMTF1, JUP, ALG13, PFKFB3, CSRNP1, MCF2L, EPAS1, CNTRL, MAP4K2, FKBP5, ZFHX3, KALRN, DLGAP4, PRKX, HBD, PAPSS2, CREM, AHDC1, DIP2C,
FARP1, AFF4, EGFR, LARGE1, DENND2C, MBNL2, AGAP3, SPTLC2, PSEN1, EPB41L5, CACNB4, TMTC2, TBCD, ARHGAP26, AKT3, GPHRB, YWHAZ, STK39, TMEM233, PRRG1, C2CD2, TSHZ3, LNX1, TLE1, NCOR2,
PHC2, PCSK5, MARK4, SHOC1, KLF7, CASS4, SH2D3C, TMCC3, RPS6KA2, HBB, FRMD8P1, PARD3B, RADIL, DECR1, HEG1, ZNF516, ARID1B, TAF13, SLCO3A1, GNAI2, LPL, ATP10D, USP13, SFMBT2

Study: PMC9528698
